IBRUTINIB
Homo sapiens, DGIdb

Targets (26):
- PLCG2 (phospholipase C gamma 2): CGI, DoCM
- BMX (BMX non-receptor tyrosine kinase): inhibitor; GuideToPharmacology, TTD
- SMAD3 (SMAD family member 3): DTC
- MYD88 (MYD88 innate immune signal transduction adaptor): CGI, CIViC, PharmGKB
- EGFR (epidermal growth factor receptor): inhibitor; DTC, GuideToPharmacology
- BLK (BLK proto-oncogene, Src family tyrosine kinase): inhibitor; CIViC, GuideToPharmacology
- MYC (MYC proto-oncogene, bHLH transcription factor): CIViC
- LYN (LYN proto-oncogene, Src family tyrosine kinase): inhibitor; DTC, GuideToPharmacology
- CYP2D6 (cytochrome P450 family 2 subfamily D member 6 (gene/pseudogene)): PharmGKB
- FLT3 (fms related receptor tyrosine kinase 3): JAX-CKB
- TEC (tec protein tyrosine kinase): inhibitor; GuideToPharmacology
- ERBB2 (erb-b2 receptor tyrosine kinase 2): inhibitor; CIViC, GuideToPharmacology
- JAK3 (Janus kinase 3): inhibitor; GuideToPharmacology
- ERBB4 (erb-b2 receptor tyrosine kinase 4): inhibitor; GuideToPharmacology
- TP53 (tumor protein p53): JAX-CKB
- HCK (HCK proto-oncogene, Src family tyrosine kinase): inhibitor; GuideToPharmacology
- BTK (Bruton tyrosine kinase): inhibitor; CGI, CIViC, COSMIC, ChEMBL, DTC, DoCM, GuideToPharmacology, MyCancerGenome, PharmGKB, TTD, TdgClinicalTrial
- CSF3R (colony stimulating factor 3 receptor): JAX-CKB
- FYN (FYN proto-oncogene, Src family tyrosine kinase): inhibitor; GuideToPharmacology
- LCK (LCK proto-oncogene, Src family tyrosine kinase): inhibitor; GuideToPharmacology
- TXK (TXK tyrosine kinase): inhibitor; GuideToPharmacology
- PIM1 (Pim-1 proto-oncogene, serine/threonine kinase): CIViC
- SRC (SRC proto-oncogene, non-receptor tyrosine kinase): inhibitor; GuideToPharmacology
- ATM (ATM serine/threonine kinase): JAX-CKB
- ITK (IL2 inducible T cell kinase): inhibitor; GuideToPharmacology
- YES1 (YES proto-oncogene 1, Src family tyrosine kinase): inhibitor; DTC, GuideToPharmacology
